Organism: Homo sapiens
Source: Harmonizome dataset GO Biological Process Annotations 2025
Set type: biological process
Association: gene-biological process associations from curated gene annotations
Measurement: association by literature curation

Genes (23):
ALDH2, ALOX5, CCN6, CD47, CX3CR1, FFAR3, GCHFR, HVCN1, JAK2, MID1IP1, NOS1AP, NOSIP, PCK1, PIKFYVE, RNASE1, SIRPA, SIRT5, SLC25A33, SNCA, SPHK2, STC2, THRSP, UCP1

Gene list: regulation of biosynthetic process
Any process that modulates the frequency, rate or extent of the chemical reactions and pathways resulting in the formation of substances. (Gene Ontology, GO_0009889)
Link: http://amigo.geneontology.org/amigo/term/GO:0009889
